GO term: Shu complex
Species: Gallus gallus
Database: Gene Ontology annotations
Description: A protein complex involved in error-free DNA post-replication repair (PRR). In Saccharomyces cerevisiae the complex contains Csm2p, Psy3p, Shu1p, and Shu2p.
Identifier: GO:0097196
Parent terms: is a protein-containing complex
Aspect: cellular component
Evidence codes: IBA biological aspect of ancestor

Genes annotated directly (1):
- ZSWIM7 (zinc finger SWIM-type containing 7): part of, IBA
